Organism: Homo sapiens
Source: miEAA, miRTarBase mature

microRNAs (143):
hsa-miR-1200 hsa-miR-1228-3p hsa-miR-1247-3p hsa-miR-125a-3p hsa-miR-1268a hsa-miR-1268b hsa-miR-1273h-5p hsa-miR-1281 hsa-miR-129-5p hsa-miR-1304-3p hsa-miR-1304-5p hsa-miR-1307-3p hsa-miR-149-3p hsa-miR-150-5p hsa-miR-15a-3p hsa-miR-1827 hsa-miR-183-5p hsa-miR-186-3p hsa-miR-1910-3p hsa-miR-193b-5p hsa-miR-197-3p hsa-miR-1972 hsa-miR-1976 hsa-miR-203b-3p hsa-miR-2116-3p
hsa-miR-2276-3p hsa-miR-2467-3p hsa-miR-25-5p hsa-miR-29a-3p hsa-miR-29b-3p hsa-miR-29c-3p hsa-miR-302f hsa-miR-30b-3p hsa-miR-3149 hsa-miR-3160-3p hsa-miR-3170 hsa-miR-3192-5p hsa-miR-3197 hsa-miR-340-3p hsa-miR-3612 hsa-miR-3646 hsa-miR-3662 hsa-miR-3663-5p hsa-miR-3689a-3p hsa-miR-3689b-3p hsa-miR-3689c hsa-miR-377-5p hsa-miR-378a-5p hsa-miR-3934-5p hsa-miR-4254
hsa-miR-4257 hsa-miR-4279 hsa-miR-4284 hsa-miR-4294 hsa-miR-4308 hsa-miR-4324 hsa-miR-4426 hsa-miR-4443 hsa-miR-4463 hsa-miR-4485-5p hsa-miR-4487 hsa-miR-4494 hsa-miR-4537 hsa-miR-455-3p hsa-miR-4635 hsa-miR-4638-5p hsa-miR-4647 hsa-miR-4650-5p hsa-miR-4661-5p hsa-miR-4662b hsa-miR-4680-5p hsa-miR-4713-5p hsa-miR-4716-5p hsa-miR-4722-3p hsa-miR-4728-5p
hsa-miR-4735-5p hsa-miR-4775 hsa-miR-4781-3p hsa-miR-4794 hsa-miR-490-3p hsa-miR-501-3p hsa-miR-502-3p hsa-miR-504-5p hsa-miR-5089-5p hsa-miR-532-3p hsa-miR-544b hsa-miR-548ae-3p hsa-miR-548ah-3p hsa-miR-548aj-3p hsa-miR-548am-3p hsa-miR-548aq-3p hsa-miR-548j-3p hsa-miR-548x-3p hsa-miR-558 hsa-miR-5682 hsa-miR-590-3p hsa-miR-593-5p hsa-miR-6086 hsa-miR-619-5p hsa-miR-640
hsa-miR-649 hsa-miR-6499-3p hsa-miR-650 hsa-miR-6506-5p hsa-miR-6511a-5p hsa-miR-6511b-5p hsa-miR-6516-5p hsa-miR-664a-5p hsa-miR-6727-3p hsa-miR-6732-3p hsa-miR-6741-3p hsa-miR-6747-3p hsa-miR-6758-5p hsa-miR-6765-5p hsa-miR-6778-3p hsa-miR-6779-5p hsa-miR-6780a-5p hsa-miR-6785-5p hsa-miR-6789-3p hsa-miR-6790-3p hsa-miR-6799-5p hsa-miR-6807-5p hsa-miR-6811-5p hsa-miR-6814-5p hsa-miR-6821-3p
hsa-miR-6827-3p hsa-miR-6832-5p hsa-miR-6843-3p hsa-miR-6848-3p hsa-miR-6855-5p hsa-miR-6856-5p hsa-miR-6869-5p hsa-miR-6871-3p hsa-miR-6883-5p hsa-miR-6890-3p hsa-miR-6890-5p hsa-miR-7106-5p hsa-miR-7158-3p hsa-miR-764 hsa-miR-767-5p hsa-miR-7851-3p hsa-miR-8055 hsa-miR-936

microRNA set: TRIM72
